Organism: Bos taurus
Source: Gene Ontology annotations
Aspect: biological process
Evidence codes: IBA biological aspect of ancestor; ISS sequence or structural similarity

Genes annotated directly (2):
- ASAH1 (N-acylsphingosine amidohydrolase 1): involved in, ISS
- STAR (steroidogenic acute regulatory protein): involved in, IBA

Further genes annotated to more specific terms (40):
PRKACA MARCHF6 SREBF2 SNAI1 CYP7A1 SREBF1 SCAP EGR1 FSHB NR1D1 APOE SIRT1 BMP5 PROX1 FGF19 CSN1S1 FANCD2OS GH1 SNAI2 ERLIN1 FGF1 DKK3 SPSB1 PAQR3 IFNG
MBTPS2 LPCAT3 DGKQ FGFR4 CLCN2 CGA BGLAP GNAI1 BMP6 INSIG1 ERLIN2 WNT4 AQP8 GPRC6A LOC100126230

GO term: regulation of steroid biosynthetic process
Any process that modulates the frequency, rate or extent of the chemical reactions and pathways resulting in the formation of steroids, compounds with a 1,2,cyclopentanoperhydrophenanthrene nucleus.
Identifier: GO:0050810
Synonyms: regulation of steroid anabolism; regulation of steroid biosynthesis; regulation of steroid formation; regulation of steroid synthesis; regulation of steroidogenesis
Parent terms: is a regulation of steroid metabolic process; is a regulation of lipid biosynthetic process
Regulates: regulates steroid biosynthetic process
Child terms with annotated genes: positive regulation of steroid biosynthetic process (17); negative regulation of steroid biosynthetic process (13); regulation of vitamin D biosynthetic process (3); regulation of bile acid biosynthetic process (6); regulation of steroid hormone biosynthetic process (7); regulation of sterol biosynthetic process (16); regulation of androst-4-ene-3,17-dione biosynthetic process (1); regulation of progesterone biosynthetic process (4); regulation of testosterone biosynthetic process (4)
